CTP binding
Candida albicans SC5314, Gene Ontology annotations

Binding to CTP, cytidine 5'-triphosphate.

Identifier: GO:0002135
Parent terms: is a pyrimidine ribonucleotide binding; is a anion binding
Aspect: molecular function
Evidence codes: IEA electronic annotation

Genes annotated directly (1):
- RAS1 (Ras family GTPase): enables, IEA
